Organism: Homo sapiens
Source: Gene Ontology annotations
Aspect: biological process
Evidence codes: IDA direct assay; IMP mutant phenotype

Genes annotated directly (4):
- HPF1 (histone PARylation factor 1): involved in, IDA PMID:33186521
- MARCHF6-DT (MARCHF6 divergent transcript): involved in, IDA PMID:35219381
- PUM3 (pumilio RNA binding family member 3): involved in, IMP PMID:21266351
- SPINDOC (spindlin interactor and repressor of chromatin binding): involved in, IDA PMID:34737271

Further genes annotated to more specific terms (2):
- XRCC1 (X-ray repair cross complementing 1)
- BANF1 (barrier to autointegration nuclear assembly factor 1)

GO term: regulation of protein ADP-ribosylation
Any process that modulates the frequency, rate or extent of protein ADP-ribosylation. Protein ADP-ribosylation is the transfer, from NAD, of ADP-ribose to protein amino acids.
Identifier: GO:0010835
Synonyms: regulation of protein amino acid ADP-ribosylation
Parent terms: is a regulation of transferase activity
Child terms with annotated genes: negative regulation of protein ADP-ribosylation (2)
